Organism: Homo sapiens
Source: DisGeNET, all sources
Class: Disease or Syndrome

Score 0.3 or more (5):
- DHCR24 (24-dehydrocholesterol reductase)
- HMGCR (3-hydroxy-3-methylglutaryl-CoA reductase)
- LDLR (low density lipoprotein receptor)
- LSS (lanosterol synthase)
- FLOT1 (flotillin 1)

Score below 0.1, mostly text-mined (21):
IFNG, TNF, ACTB, CTNNB1, EEF1A2, F2, IL10, CXCL10, MMP1, MMP9, NR4A2, RNR2, RBBP8, CCL2, CCL5, SNRNP70, STAT3, TNFRSF1B, CLOCK, SMUG1, NUPR1

Disease: Q Fever
UMLS: C0034362
